Organism: Homo sapiens
Source: DISEASES (Jensen lab), experiments channel; confidence from 1 to 5

Genes annotated directly: confidence 1, TIGA (7):
- MTNR1B (melatonin receptor 1B)
- FAT3 (FAT atypical cadherin 3)
- STIM1 (stromal interaction molecule 1)
- CC2D2A (coiled-coil and C2 domain containing 2A)
- PGAP2 (post-GPI attachment to proteins 2)
- RHOG (ras homolog family member G)
- C1QTNF7 (C1q and TNF related 7)

Term: conduct disorder
A specific developmental disorder marked by a pattern of repetitive behavior wherein the rights of others or social norms are violated.
Identifier: DOID:12995
Synonyms: behavior disorder; conduct disorders
Parent terms: is a Attention Deficit and Disruptive Behavior Disorders
